# AEBP1

Organism: Homo sapiens
Source: miEAA, NPInter mature

microRNAs (13):
hsa-miR-1184 hsa-miR-135a-5p hsa-miR-1913 hsa-miR-28-3p hsa-miR-3139 hsa-miR-324-3p hsa-miR-330-3p hsa-miR-371a-3p hsa-miR-454-3p hsa-miR-490-3p hsa-miR-631 hsa-miR-665 hsa-miR-708-3p
